Organism: Danio rerio
Source: Alliance of Genome Resources curated wild-type expression
Aspect: zebrafish anatomy

Genes expressed here (8):
- cilp (cartilage intermediate layer protein, nucleotide pyrophosphohydrolase): (Larval:Protruding-mouth, RNA in situ) PMID:31253635
- col1a2 (collagen, type I, alpha 2): (Larval:Protruding-mouth, RNA in situ) PMID:31253635
- col5a1 (collagen type V alpha 1 chain): (Larval:Protruding-mouth, RNA in situ) PMID:31253635
- kcnj11 (potassium inwardly rectifying channel subfamily J member 11): (Pharyngula:Prim-5, RNA in situ) PMID:34558132; (Hatching:Long-pec, RNA in situ) PMID:34558132
- pax3a (paired box 3a): (Pharyngula:Prim-5, RNA in situ) PMID:16409387; (Pharyngula:Prim-5, RNA in situ) PMID:23760954
- pax3b (paired box 3b): (Pharyngula:Prim-5, RNA in situ) PMID:23760954
- pax7a (paired box 7a): (Pharyngula:Prim-5, immunohistochemistry) PMID:17046741; (Pharyngula:Prim-5, immunohistochemistry) PMID:16409387; 2 more
- yap1 (Yes1 associated transcriptional regulator): (Pharyngula:Prim-5, RNA in situ) PMID:42207799

Structure: dermomyotome
Epithelial sheet on the external surface of the somite that gives rise to trunk, muscle and dermis.
Identifier: ZFA:0001513
Synonyms: dermomyotomes
Parent terms: is a anatomical entity; is a epithelium
